# Autistic Disorder

Organism: Homo sapiens
Source: miEAA, MNDR precursor

microRNAs (12):
- hsa-mir-1184-1
- hsa-mir-124-2
- hsa-mir-124-3
- hsa-mir-151a
- hsa-mir-1972-1
- hsa-mir-203a
- hsa-mir-371a
- hsa-mir-451a
- hsa-mir-486-1
- hsa-mir-509-1
- hsa-mir-663a
- hsa-mir-664a
